negative regulation of inflammatory response
Mus musculus, Gene Ontology annotations

Any process that stops, prevents, or reduces the frequency, rate or extent of the inflammatory response.

Identifier: GO:0050728
Synonyms: anti-inflammatory response; down regulation of inflammatory response; down-regulation of inflammatory response; downregulation of inflammatory response
Parent terms: is a negative regulation of defense response; is a negative regulation of response to external stimulus; is a regulation of inflammatory response
Regulates: negatively regulates inflammatory response
Child terms with annotated genes: negative regulation of acute inflammatory response (16); negative regulation of chronic inflammatory response (6); negative regulation of inflammatory response to antigenic stimulus (20); negative regulation of respiratory burst involved in inflammatory response (6); negative regulation of inflammatory response to wounding (12); negative regulation of neuroinflammatory response (15)
Aspect: biological process
Evidence codes: IBA biological aspect of ancestor; IC inferred by curator; IDA direct assay; IEA electronic annotation; IGI genetic interaction; IMP mutant phenotype; ISO sequence orthology; ISS sequence or structural similarity

Genes annotated directly (104):
- Abr (active BCR-related gene): acts upstream of or within, IMP PMID:19703997 | involved in, IEA
- Acod1 (aconitate decarboxylase 1): involved in, IDA PMID:23609450; IBA
- Acp5 (acid phosphatase 5, tartrate resistant): acts upstream of or within, IMP PMID:11168643
- Ada (adenosine deaminase): acts upstream of or within, IMP PMID:10899903; IMP PMID:11591798; IGI with Adora3 PMID:15240734; IMP PMID:15240734; 4 more
- Adipoq (adiponectin, C1Q and collagen domain containing): involved in, IDA PMID:19109165
- Adora1 (adenosine A1 receptor): acts upstream of or within, IGI with Ada PMID:15630442
- Adora2a (adenosine A2a receptor): acts upstream of or within, IGI with Ada PMID:17601796
- Ahr (aryl-hydrocarbon receptor): acts upstream of or within, ISO | involved in, ISO
- Aoah (acyloxyacyl hydrolase): acts upstream of or within, IDA PMID:15155618 | involved in, IBA
- Apoe (apolipoprotein E): involved in, IGI with Zfp36 PMID:21784977; IEA; ISO
- Arnt (aryl hydrocarbon receptor nuclear translocator): acts upstream of or within, ISO | involved in, IEA; ISO
- Ash1l (ASH1 like histone lysine methyltransferase): acts upstream of or within, IGI with Tlr3 (negatively regulates inflammatory response) PMID:24012418; IGI with Tlr4 (negatively regulates inflammatory response) PMID:24012418
- Bcr (BCR activator of RhoGEF and GTPase): acts upstream of or within, IMP PMID:19703997 | involved in, IEA
- C1qtnf12 (C1q and tumor necrosis factor related 12): acts upstream of or within, IDA PMID:21849507
- Ccn3 (cellular communication network factor 3): involved in, IMP PMID:24722330
- Cd276 (CD276 antigen): acts upstream of or within, IMP PMID:12925852
- Cd33 (CD33 molecule): involved in, IEA
- Cd44 (CD44 antigen): involved in, IMP (occurs in induced T-regulatory cell) PMID:25065622
- Cd69 (CD69 antigen): involved in, IBA; IEA; ISO
- Chrna7 (cholinergic receptor, nicotinic, alpha polypeptide 7): acts upstream of or within, IMP PMID:16785311
- Clec12a (C-type lectin domain family 12, member a): involved in, IDA PMID:24631154; IMP PMID:26275430; IMP PMID:39143217; IEA; 1 more
- Ctla2a (cytotoxic T lymphocyte-associated protein 2 alpha): acts upstream of or within, IDA PMID:19801522
- Cxcl17 (C-X-C motif chemokine ligand 17): involved in, ISS; IBA; IEA; ISO
- Cyld (CYLD lysine 63 deubiquitinase): involved in, IMP PMID:32424362
- Elf4 (E74 like ETS transcription factor 4): involved in, IMP PMID:34326534; IEA; ISO
- Enpp3 (ectonucleotide pyrophosphatase/phosphodiesterase 3): involved in, IMP PMID:25692702
- Ets1 (Ets proto-oncogene 1, transcription factor): involved in, IMP PMID:22294049
- Extl3 (exostosin-like glycosyltransferase 3): involved in, IDA PMID:28811323
- Fem1a (fem 1 homolog a): acts upstream of or within, IGI with Ptger4 PMID:18270204 | involved in, IBA; IEA; ISO
- Fem1al (fem-1 homolog A like): involved in, IBA; IEA; ISO
- Ffar4 (free fatty acid receptor 4): involved in, IDA PMID:20813258
- Fndc4 (fibronectin type III domain containing 4): involved in, IDA PMID:27066907; IBA
- Foxf1 (forkhead box F1): acts upstream of or within, IMP PMID:18421012
- Foxp3 (forkhead box P3): acts upstream of or within, IMP (negatively regulates inflammatory response) PMID:16203996
- Gpr31b (G protein-coupled receptor 31, D17Leh66b region): involved in, IMP PMID:29227475; IBA
- Gps2 (G protein pathway suppressor 2): involved in, IDA PMID:22424771
- Grn (granulin): involved in, IMP PMID:20026663
- Hamp (hepcidin antimicrobial peptide): acts upstream of or within, IGI with Socs3 (negatively regulates inflammatory response) PMID:20530874
- Hgf (hepatocyte growth factor): acts upstream of or within, IDA PMID:21072211
- Ier3 (immediate early response 3): acts upstream of or within, IMP PMID:19923449
- Il10 (interleukin 10): acts upstream of or within, IMP PMID:18270204 | involved in, IBA; IEA; ISO
- Il2 (interleukin 2): acts upstream of or within, IMP PMID:7589135; IMP PMID:8402910
- Il22 (interleukin 22): acts upstream of or within, IMP PMID:23075849 | involved in, IDA PMID:28811323; IBA
- Il22ra1 (interleukin 22 receptor, alpha 1): involved in, IDA PMID:28811323
- Il22ra2 (interleukin 22 receptor, alpha 2): acts upstream of or within, IMP PMID:23075849
- Il2ra (interleukin 2 receptor, alpha chain): acts upstream of or within, IMP PMID:12702495; IMP PMID:7584142
- Il4 (interleukin 4): involved in, IBA; ISO
- Irgm1 (immunity-related GTPase family M member 1): involved in, IMP PMID:33510463; ISO
- Isl1 (ISL1 transcription factor, LIM/homeodomain): involved in, IMP PMID:22727192
- Krt1 (keratin 1): acts upstream of or within, IGI with Il18 PMID:23132931; IMP PMID:23132931
- Lgals9 (lectin, galactose binding, soluble 9): involved in, IMP (occurs in colon) PMID:25065622
- Lpcat3 (lysophosphatidylcholine acyltransferase 3): involved in, IMP PMID:24206663
- Metrnl (meteorin, glial cell differentiation regulator-like): involved in, IDA PMID:24906147
- Mir147 (microRNA 147): acts upstream of or within, IDA PMID:19721002
- Mir7578 (microRNA 7578): acts upstream of or within, IDA (negatively regulates inflammatory response) PMID:23184950 | involved in, IEA
- Muc19 (mucin 19): acts upstream of or within, IMP PMID:10393849; IMP PMID:10793067; IGI with Ctss PMID:12163455; IMP PMID:8077681; 2 more
- Ndfip1 (Nedd4 family interacting protein 1): acts upstream of or within, IMP PMID:17137798
- Nfkb1 (nuclear factor of kappa light polypeptide gene enhancer in B cells 1, p105): acts upstream of or within, IMP PMID:18270204 | involved in, IEA; ISO
- Nlrc3 (NLR family, CARD domain containing 3): involved in, IMP PMID:24560620; ISS; IBA; IEA; 1 more
- Nlrp12 (NLR family, pyrin domain containing 12): involved in, IMP PMID:30212649; IEA; ISO
- Nlrx1 (NLR family member X1): acts upstream of or within, IMP PMID:21703540
- Nr1d1 (nuclear receptor subfamily 1, group D, member 1): involved in, IMP PMID:29533925; IEA
- Nr1d2 (nuclear receptor subfamily 1, group D, member 2): involved in, IMP PMID:29533925; IEA
- Nr1h3 (nuclear receptor subfamily 1, group H, member 3): involved in, IDA PMID:21187453; IBA
- Nr1h4 (nuclear receptor subfamily 1, group H, member 4): involved in, IMP PMID:18972444; IBA
- Nr5a2 (nuclear receptor subfamily 5, group A, member 2): involved in, IMP PMID:17670946; IMP PMID:29443959; IMP PMID:30305617
- Nt5e (5' nucleotidase, ecto): acts upstream of or within, IMP PMID:16547283
- Otulin (OTU deubiquitinase with linear linkage specificity): involved in, IMP PMID:27523608; IMP PMID:29950720; IBA; IEA; 1 more
- Pbk (PDZ binding kinase): acts upstream of or within, IMP PMID:21715333
- Pf4 (platelet factor 4): involved in, ISO; IEA
- Pglyrp1 (peptidoglycan recognition protein 1): acts upstream of or within, IMP PMID:19218085
- Pla2g10 (phospholipase A2, group X): acts upstream of or within, IMP PMID:26828067
- Pla2g5 (phospholipase A2, group V): acts upstream of or within, IMP PMID:24910243
- Ppp1r13l (protein phosphatase 1, regulatory subunit 13 like): involved in, IMP PMID:28069640; IEA; ISO
- Prmt2 (protein arginine N-methyltransferase 2): involved in, ISS; ISO
- Prmt2ip (PRMT2 interacting protein): involved in, ISS; IBA; IEA; ISO
- Proc (protein C): involved in, ISS; ISO
- Ptger4 (prostaglandin E receptor 4 (subtype EP4)): acts upstream of or within, IGI with Fem1a PMID:18270204; IMP PMID:18270204 | involved in, ISS; IBA; ISO
- Ptpn2 (protein tyrosine phosphatase, non-receptor type 2): involved in, IMP PMID:14726372
- Rabgef1 (RAB guanine nucleotide exchange factor (GEF) 1): acts upstream of or within, IMP PMID:15235600
- Rb1 (RB transcriptional corepressor 1): involved in, IMP PMID:29304157
- Reg3g (regenerating islet-derived 3 gamma): involved in, IDA PMID:28811323
- Rora (RAR-related orphan receptor alpha): involved in, ISS; IBA; IEA; ISO
- Selenos (selenoprotein S): involved in, IC PMID:16227999
- Sharpin (SHANK-associated RH domain interacting protein): involved in, IMP PMID:21455173; IMP PMID:21455180
- Siglece (sialic acid binding Ig-like lectin E): acts upstream of or within, IMP (negatively regulates inflammatory response) PMID:24227736 | involved in, IEA
- Siglecg (sialic acid binding Ig-like lectin G): involved in, IEA
- Siglech (sialic acid binding Ig-like lectin H): involved in, IEA
- Slc39a8 (solute carrier family 39 (metal ion transporter), member 8): acts upstream of negative effect, ISO
- Smad3 (SMAD family member 3): involved in, IMP PMID:10559937
- Smpdl3b (sphingomyelin phosphodiesterase, acid-like 3B): involved in, IMP PMID:26095358
- Socs3 (suppressor of cytokine signaling 3): acts upstream of or within, IGI with Hamp PMID:20530874
- Socs5 (suppressor of cytokine signaling 5): involved in, IMP (part of vascular endothelial cell response to fluid shear stress; part of cellular response to low-density lipoprotein particle stimulus; occurs in blood vessel endothelial cell) PMID:24255059
- Sod1 (superoxide dismutase 1, soluble): involved in, IGI with RNAcentral:URS0000021B51_10090 (occurs in monocyte) PMID:25381879
- Stat3 (signal transducer and activator of transcription 3): involved in, IDA PMID:28811323
- Tff2 (trefoil factor 2 (spasmolytic protein 1)): acts upstream of or within, IMP PMID:17101660; IMP PMID:17982128
- Tnfaip3 (tumor necrosis factor, alpha-induced protein 3): involved in, IMP PMID:21088135; IDA PMID:23609450; IBA
- Tnfaip6 (tumor necrosis factor alpha induced protein 6): involved in, IBA; IEA; ISO
- Tnfaip8l2 (tumor necrosis factor, alpha-induced protein 8-like 2): acts upstream of or within, IMP PMID:21466895 | involved in, IBA
- Tnfrsf1b (tumor necrosis factor receptor superfamily, member 1b): acts upstream of or within, IMP PMID:11588035
- Tyro3 (TYRO3 protein tyrosine kinase 3): involved in, IGI with Axl, Mertk PMID:18083102
- Uaca (uveal autoantigen with coiled-coil domains and ankyrin repeats): acts upstream of or within, IMP PMID:14961764 | involved in, IBA
- Wfdc1 (WAP four-disulfide core domain 1): acts upstream of or within, IMP PMID:25219356
- Zfp36 (zinc finger protein 36): acts upstream of or within, IMP PMID:11588035; IMP PMID:8630730 | involved in, IMP PMID:21784977

Genes annotated directly: involved in, ISO (8):
- Fpr2 (formyl peptide receptor 2)
- Igtp (interferon gamma induced GTPase)
- Irgm2 (immunity-related GTPase family M member 2)
- Mefv (Mediterranean fever)
- Nfatc1 (nuclear factor of activated T cells, cytoplasmic, calcineurin dependent 1)
- Nlrp3 (NLR family, pyrin domain containing 3)
- Pdcd10 (programmed cell death 10)
- Sirpa (signal-regulatory protein alpha)

Genes annotated directly: involved in, IEA; ISO (18):
- Gba1 (glucosylceramidase beta 1)
- Nr4a3 (nuclear receptor subfamily 4, group A, member 3)
- Prkcd (protein kinase C, delta)
- C1qtnf3 (C1q and tumor necrosis factor related protein 3)
- Il10ra (interleukin 10 receptor, alpha)
- Ppara (peroxisome proliferator activated receptor alpha)
- Cdh5 (cadherin 5)
- Trim65 (tripartite motif-containing 65)
- Ubac2 (ubiquitin associated domain containing 2)
- Fam76b (family with sequence similarity 76, member B)
- Mvk (mevalonate kinase)
- Trim45 (tripartite motif-containing 45)
- Il13 (interleukin 13)
- Ptpn6 (protein tyrosine phosphatase, non-receptor type 6)
- Tnfrsf1a (tumor necrosis factor receptor superfamily, member 1a)
- Vps35 (VPS35 retromer complex component)
- Apoa1 (apolipoprotein A-I)
- Tmsb4x (thymosin, beta 4, X chromosome)

Genes annotated directly: involved in, ISS; IEA; ISO (10):
Alox5 Fxr1 Gata3 Ghrl Ghsr Gper1 Lrfn5 Macir Mfhas1 Ptgis

Genes annotated directly: involved in, IBA (8):
Nr1h5 Cd200r3 Cd200r1 Cd200r1l Nr1h2 Il22b Cd200r4 Cd200r2

Further genes annotated to more specific terms (44):
- Adcyap1 (adenylate cyclase activating polypeptide 1)
- Cd200 (CD200 molecule)
- Cd200l1 (CD200 molecule like 1)
- Cd24a (CD24a antigen)
- Cst7 (cystatin F (leukocystatin))
- Cx3cl1 (C-X3-C motif chemokine ligand 1)
- Cx3cr1 (C-X3-C motif chemokine receptor 1)
- Cyp19a1 (cytochrome P450, family 19, subfamily a, polypeptide 1)
- Dsg2 (desmoglein 2)
- Dusp10 (dual specificity phosphatase 10)
- Fcgr2b (Fc receptor, IgG, low affinity IIb)
- Git1 (GIT ArfGAP 1)
- Gpr17 (G protein-coupled receptor 17)
- Gpx1 (glutathione peroxidase 1)
- Gpx2 (glutathione peroxidase 2)
- Gstp1 (glutathione S-transferase, pi 1)
- Ifnb1 (interferon beta 1, fibroblast)
- Igf1 (insulin-like growth factor 1)
- Il12b (interleukin 12b)
- Il17a (interleukin 17A)
- Il20rb (interleukin 20 receptor beta)
- Il33 (interleukin 33)
- Ins1 (insulin I)
- Ins2 (insulin II)
- Ldlr (low density lipoprotein receptor)
- Mdk (midkine)
- Mkrn2 (makorin, ring finger protein, 2)
- Nlrp6 (NLR family, pyrin domain containing 6)
- Nod2 (nucleotide-binding oligomerization domain containing 2)
- Npy (neuropeptide Y)
- Npy1r (neuropeptide Y receptor Y1)
- Npy5r (neuropeptide Y receptor Y5)
- Pomc (pro-opiomelanocortin-alpha)
- Pparg (peroxisome proliferator activated receptor gamma)
- Psma1 (proteasome subunit alpha 1)
- Psmb4 (proteasome (prosome, macropain) subunit, beta type 4)
- Reg3a (regenerating islet-derived 3 alpha)
- Rps19 (ribosomal protein S19)
- Sbno1 (strawberry notch 1)
- Slamf8 (SLAM family member 8)
- Spn (sialophorin)
- Syt11 (synaptotagmin XI)
- Tafa3 (TAFA chemokine like family member 3)
- Trem2 (triggering receptor expressed on myeloid cells 2)
